Organism: Homo sapiens
Source: MSigDB 2026.2.Hs, Human Phenotype Ontology

Members (19):
ADAMTSL2, DDRGK1, EXTL3, FBN1, FERMT1, FLNB, FRAS1, FREM2, GRIP1, KIF22, LAMA3, LAMB3, LAMC2, LTBP3, MIR140, MYMK, MYMX, SLC26A2, SMAD4

Set: HP_LARYNGEAL_STENOSIS
Laryngeal stenosis. Stricture or narrowing of the larynx that may be associated with symptoms of respiratory difficulty depending on the degree of laryngeal narrowing. [https://orcid.org/0000-0002-0736-9199]
Exact source: HP:0001602
